Relations of Homo sapiens IL11 in MSigDB transcription factor motif sets, through Pathway Commons

IL11 has its expression controlled by ATF3; BACH1; BACH2; EBF2; ESRRA; GTF2A1; GTF2A2; GTF3A; IRF1; IRF2; JUN; MAZ; NR1H4; OR5I1; REPIN1; RXRB; SP1; TFAP2A; TFAP2C; TFAP4; TFCP2; VDR; ZIC1; ZIC2; ZIC3.